ceh-19 (Homeobox protein ceh-19) (part 4 of 4)
Caenorhabditis elegans, TF2DNA, genes with a predicted binding site upstream

Predicted targets, continued:
gon-4, caap-1, rnp-2, ZK1127.4, C08F8.9, F58D12.5, srt-61, srd-1, clic-1, W02D9.4, deg-1, him-14, W04B5.6, vit-5, cpt-6, T04A11.5, phg-1, isp-1, W07G4.2, C49F8.1, R09D1.14, lact-5, mgl-3, btb-8, C16A3.6,
F35E2.1, ZK105.6, Y75B8A.23, sap-140, clec-40, kola-2, AH10.4, Y116A8C.37, faah-6, C29E4.15, glb-6, B0365.9, C40A11.7, mlh-1, ZK1055.5, nspb-8, ccb-2, gta-1, ZC13.1, H04D03.4, F46B6.9, sma-4, srg-67, gly-8, glb-7,
daf-10, str-164, Y47H9C.1, str-124, T20B12.7, fbxb-48, F26D11.2, col-170, ZK673.1, F52H2.15, Y22D7AL.11, timm-23, Y105C5A.9, Y73F4A.1, K09H11.6, F54C9.9, K10C2.7, gst-43, srh-201, nhr-152, srsy-2, R05H10.3, C35D10.3, W04C9.2, ric-4,
mop-25.2, jtr-1, rplp-0, K08D8.1, F56H9.6, ZK470.14, fbxa-95, poml-3, egg-1, srx-51, lys-3, Y9C2UA.1, F18E3.10, trm-1, ZK131.11, arrd-8, K01D12.10, F28B12.1, F54F7.8, T08G5.15, F23D12.4, ets-5, nhr-155, ZK1127.5, fipr-3,
C12D12.3, C18B2.5, C33D9.3, R09H10.1, cyn-8, fbxb-16, coq-5, clec-54, ttll-15, arx-7, trpl-4, C06E7.88, C05E11.2, Y75B12B.10, T19H12.6, ceh-28, F55H2.8, Y48G8AL.15, W07G4.1, B0034.5, rpt-6, T15B7.8, let-391, F12A10.1, F47B10.3,
B0303.16, unc-73, clec-126, Y60A3A.25, csp-2, ZK1240.4, str-129, C34F11.2, Y92H12BR.2, copb-1, C08F11.17, ZC204.17, lin-54, clec-180, C49C3.11, F07A11.5, F46G10.4, disl-2, Y44A6B.3, F18G5.1, agl-1, F07C3.16, lin-49, T03F1.12, zfyv-19,
B0410.3, sli-1, haf-8, hyl-1, spgt-1, srx-122, Y102E9.3, pcmd-1, M153.3, F56H11.2, ZK973.11, epg-6, Y73E7A.8, srsx-24, bir-2, C39E9.7, T23B3.2, ckb-3, otub-3, F21C3.7, Y116F11B.13, sem-5, R09A1.3, citk-2, lin-42,
Y92H12BR.7, gda-1, lpr-3, C24H12.8, abhd-12, T09F3.2, M01E10.3, emb-8, glr-5, F01G10.4, ubxn-4, spig-3, C31B8.16, T05A12.4, rpn-9, folt-2, Y5H2A.1, F26G1.3, F14F9.5, rps-17, F28F8.9, acd-1, pho-10, srx-121, dct-1,
srh-138, gdi-1, str-141, nhr-154, mrps-27, srdh-1, C34D1.4, T13C5.2, ZK993.2, Y106G6A.4, R10H10.7, M79.2, Y55F3AR.2, tmc-1, Y38H8A.12, str-116, W05H12.4, D2096.5, F16G10.9, C05C12.5, col-33, srh-88, rbc-1, lido-4, Y41D4B.17,
K03H9.3, set-27, nlp-47, sru-36, gpn-1, ZK470.4, vit-2, H21P03.10, T06A10.2, gpx-2, col-168, linc-29, W03C9.8, F55F8.2, pho-7, chil-1, F37H8.7, fbxb-5, twk-14, K05F6.10, chdh-1, ZK666.11, srh-52, pix-1, Y75B8A.6,
try-8, F39C12.1, C08E8.5, fbxa-85, trpl-2, irld-9, abcx-1, stdh-2, nhr-199, R05H5.7, lgc-6, col-58, ZK616.8, F18A12.7, hdl-2, dct-15, sax-7, zag-1, nep-14, Y69A2AR.32, Y57A10A.3, K08D8.10, R07B1.7, srh-243, B0261.6,
C06A6.2, trxr-2, kcmf-1, srw-79, R06A10.5, T14E8.2, str-134, ssp-10, spe-57, smgl-2, C12D8.20, cdt-1, ZC15.5, C48B4.10, srw-16, R05G6.1, hlh-27, Y43F8C.9, srx-45, rme-1, W02H5.10, cest-16, Y52B11A.3, Y46G5A.23, C08E8.11,
hrpu-2, M03C11.1, F44G4.3, F16G10.6, glam-1, ZC434.3, C44C11.6, fbxa-126, T10E9.1, srh-219, srsx-31, T20D3.6, ndx-3, F38A1.13, snap-1, srbc-11, R144.11, math-46, irld-65, F36F2.2, C28G1.2, orc-5, jbts-14, nish-1, pqn-31,
F59A7.11, col-178, mif-2, Y43E12A.3, T10C6.6, F54F7.3, ceh-85, srg-65, stc-1, mlcd-1, cup-5, F30F8.1, EEED8.15, C18D4.4, C30F12.4, Y43F4B.10, col-115, mltn-10, Y62F5A.9, K08F4.3, catp-6, srh-92, T10B5.4, ima-2, cyp-34A5,
fbxa-42, Y17G7B.22, C43H6.4, F53B1.9, ugt-25, C25A6.1, sprr-2, nhr-6, E01G4.5, hrde-4, hmp-1, btbz-2, srt-23, srg-13, nape-1, col-148, T02H6.5, Y106G6G.2, ZK593.2, F58G1.9, gtnt-36, C18A11.6, F40G12.11, gldi-4, nssp-2,
Y70C5C.1, ZK757.1, C36E6.2, F44G3.7, alh-4, gcy-13, flr-1, F55A4.4, mtcu-1, Y66D12A.21, F22H10.5, tsct-1, skr-2, F53F1.6, B0361.4, T05B4.9, ergi-3, C17E4.2, C35B1.4, kbp-3, C35B1.2, slc-25A26, C33H5.16, uncp-18, rpl-38,
K11D12.6, F55A12.6, rpac-19, kvs-4, col-135, nhr-276, F52D2.7, pst-2, F41H10.5, tsp-14, clec-233, larp-5, ebp-1, F40G9.12, snr-4, lpr-6, T05C3.2, C45G9.2, H14A12.5, T02H6.1, B0019.2, K09F5.1, rrf-3, D1054.8, swsn-3,
gtap-1, D1044.7, F33E2.7, R11A5.6, asp-6, prx-14, glb-22, Y45G5AL.1, ser-3, his-51, srh-203, ZK6.8, F32H2.8, dbl-1, zig-2, tent-5, sqd-1, C33F10.1, Y45F10D.6, F54B8.1, srh-47, srh-300, twk-25, fbxc-5, F47B8.1,
srw-87, K10H10.5, C05E4.15, ser-6, srz-72, clec-218, rpb-3, B0310.2, chil-14, F10E9.2, srj-1, srj-39, npr-17, F28C10.4, C16C8.11, mog-1, F38H4.4, T03F7.6, R08B4.3, Y40H4A.2, irld-39, gst-35, srp-7, C27F2.9, F20D6.11,
F54D8.6, hsp-17, F41C3.8, F49F1.12, lec-10, F02E9.7, mrps-26, Y67A10A.2, B0303.4, acl-4, F57G4.11, gtnt-39, nstp-9, Y37E3.19, cccp-1, T04F3.4, ugt-55, F56C11.5, F23F1.4, srt-17, F21D12.2, pqn-71, Y82E9BL.1, H35N09.1, str-16,
C52B11.4, F13H8.6, sre-54, ercc-1, F08D12.7, cec-2, cTel3X.1, mig-2, malt-1, gst-26, T28H10.2, pfd-5, F13A2.5, F59B10.4, W04A8.2, C56G2.15, T02D1.8, hcp-1, spc-2, K07C11.8, F59A3.12, VB0395L.1, srh-246, svct-1, W08E12.5,
hsp-16.1, fbxc-44, F36H12.13, grl-28, oac-32, msp-152, W03G11.3, Y105C5B.9, F11E6.10, hil-3, ina-1, F27C1.11, ZK262.20, C35D10.6, mmaa-1, C03G5.14, srd-7, haf-3, xpo-3, K09C6.1, syx-16, ttr-7, phat-6, lipl-7, rplp-2.1,
coq-6, srab-4, T24E12.12, nduf-11, E02A10.5, srbc-63, Y47H10A.5, C03A3.3, eak-7, ttr-47, ZK1098.11, Y73F8A.13, tcl-2, pek-1, nsph-3.2, gst-29, mag-1, R02D5.8, cdc-6, C03A3.2, ant-1.3, T28C6.5, rbm-12, T26A5.6, C07B5.6,
VB0393L.2, F19C7.8, B0207.2, C25F9.2, C55B7.3, W04D2.4, sri-9, tmed-1, nep-16, fbxa-141, 21ur-2108, F58B3.6, ciao-2B, B0507.5, Y19D10A.17, F40F9.3, arc-1, ZC412.5, D1005.4, F44F1.6, unc-63, col-107, fkh-3, acbp-6, arrd-4,
oac-6, kel-1, his-8, grl-2, fre-1, F52C6.14, fbn-1, ltah-1.2, F17B5.4, kin-18, twk-36, srd-18, dbd-12, oig-3, srv-19, Y37F4.2, T04C9.2, scl-2, lrx-1, F28H1.1, sri-24, T22B7.7, Y69A2AR.18, slcr-46.2, dbd-7,
dct-14, K09E9.4, snpc-3.1, F52E1.2, srp-1, T02D1.4, nex-1, tag-4, F10D11.5, icap-1, Y105C5A.1270, cpt-2, Y47G6A.3, dlc-4, F33D4.6, pud-4, aakb-2, T24D1.3, npp-22, rbm-42, scpl-4, F07B7.8, glb-12, M106.3, Y53F4B.16,
col-179, scav-3, C10H11.7, slc-17.4, Y71G12B.18, F36A2.2, plc-3, mfsd-8.4, his-65, Y47H10A.4, clec-146, R11.4, cpg-23, fbxc-49, npl-4.2, srbc-39, F34D10.3, dhc-3, K02F6.8, F19F10.11, srxa-19, smf-3, flp-26, F54E2.4, Y54G9A.7,
T16A1.5, Y73B6BL.20, oac-38, emre-1, Y22D7AL.16, srh-265, F15B9.8, str-225, fbxa-162, C09F5.1, drh-3, gly-21, lpd-9, fig-1, cdh-3, dnbp-1, ugt-27, dma-1, Y41G9A.10, chpf-2, wrt-1, C17F4.11, srm-1, C09G1.3, tomm-40,
M03A8.3, odr-3, C25A8.5, F44B9.5, T08D2.2, gsr-1, C27H6.9, rec-8, pas-4, csn-5, F58A3.4, Y59E9AR.7, F07A11.1, dhhc-8, pafo-1, ZC84.7, fbxa-202, ace-1, C49C3.20, Y71H2B.4, spo-11, Y40H7A.4, Y22D7AL.13, srlf-7, ufd-3,
dpf-3, F58A6.5, vamp-7, abcf-3, F33E2.4, wdr-37, snf-11, bcc-1, tag-307, fdr-1, gldi-3, bbs-5, H31B20.2, K10D3.8, C11H1.7, T05B4.13, F49H12.4, ipla-6, nadk-2, cest-12, lst-6, C54D2.6, vav-1, npr-4, M05D6.3,
clec-221, lgc-46, slcr-46.1, F59E11.5, gldi-1, pck-3, nspa-5, srab-2, zfp-3, F53H8.3, sri-40, hmit-1.3, R74.2, pgp-2, C14B1.2, F58D5.3, nhr-278, ZK697.8, srw-69, ZK858.2, K08H10.10, phat-7, C40H1.7, gpx-7, F55F8.3,
oac-36, srz-24, gly-19, srbc-51, col-152, C39D10.9, W05H9.2, nlp-76, pqn-36, str-63, pph-4.1, C09E7.6, K10C2.6, Y43F8B.13, C27F2.7, F55C7.2, C08B6.2, F59B1.10, fubl-1, hda-5, F53F4.2, H06H21.11, R12E2.6, ttll-4, pals-9,
clc-11, taf-11.1, ZC443.4, meic-1, ZC487.1, pzf-1, F42A10.9, tag-353, ipla-4, pqn-10, C01G5.4, tag-97, mfsd-8.2, sep-1, BAH-4, Y39E4B.11, set-1, best-8, spe-8, C09D4.2, acl-7, T06D8.9, dnj-28, rpl-10a, F31D4.5,
nspa-4, ensh-1, gyg-2, srw-67, srbc-12, C12D5.9, F13E9.19, srbc-32, acr-10, sgk-1, srw-96, K09E4.4, sqt-2, dsc-1, srg-3, rsl-24D1, str-47, Y105C5A.1272, C03B1.10, srt-62, D2045.7, bus-22, pdfr-1, C15F1.2, pals-8,
Y57G11C.1144, srw-32, Y2H9A.4, Y47D3A.1, Y73C8B.5, fbxl-4, C52A10.3, pqn-78, srb-2, twk-45, F46F5.4, flp-3, nhr-254, sri-5, F23H12.3, ins-16, F53C11.4, sra-3, C26C6.10, mel-26, lpr-1, arf-5, ZK813.1, elt-4, T23B5.4,
F41C3.7, scl-8, str-108, jud-4, C54D10.3, popl-1, slc-25A21, T23F6.3, lec-8, ZK973.4, dod-21, acs-6, ZK930.6, sec-24.1, ZK697.1, T13G4.1, F10D2.12, C44B7.7, srz-104, glr-2, srw-95, skpo-3, acbp-4, C25D7.9, rig-3,
cyp-44A1, W06D11.2, fem-1, nsph-4.2, Y47D3A.5, wdfy-2, F35C11.4, gfm-1, dmsr-6, C14A6.3, C26B2.2, T09F5.10, msa-1, nspa-1, lin-12, cpb-3, C35A11.4, sms-5, rpl-4, ZK1290.11, C41D11.4, acl-13, F28H1.4, Y106G6H.16, Y105C5B.1,
nrd-1, pid-4, twf-2, Y82E9BR.9, tct-1, ZK682.7, mgl-1, Y51A2D.13, lurp-4, C04E7.4, tag-273, xtr-1, hmg-3, F25B4.7, cox-10, bgnt-1.4, dod-18, R07D5.2, C11D2.4, aakg-4, T24C4.3, ncbp-2, Y9C12A.1, B0310.1, F36G3.1,
Y50E8A.5, F43C1.7, F10A3.11, svh-1, T09D3.9, srd-20, nhr-106, C07D10.1, C27F2.4, nhr-246, T14G11.1, gtf-2H5, F14F7.4, rbm-28, Y4C6A.4, arrd-22, mpc-1, Y82E9BR.2, K09A11.1, nduf-7, R02F2.6, spcs-2, sdz-25, lys-1, F52C6.2,
hrg-6, T25E12.14, ZK930.2, got-2.1, K09F6.9, C16C10.4, C55C2.4, Y80D3A.16, idpp-14, lurp-2, F32A5.4, srw-82, nsy-7, semo-1, dhhc-4, B0205.14, K08D12.3, lin-8, C14B4.2, F53G12.13, ZC196.2, cdk-4, sru-20, nhr-8, F13H8.3,
W08A12.3, cyp-13A5, M01B2.13, rga-2, coq-2, sars-1, ZK1320.7, gfat-2, ndg-4, nhr-275, F21A3.4, lrp-2, Y82E9BL.6, F17C8.6, oac-53, fbxb-76, F39F10.5, cpg-3, fbxa-142, C05G5.5, hrg-11.4, nhr-145, mltn-3, acl-3, C39B10.4,
Y48G10A.1, luc-7L, F55H12.4, ZK1236.9, M04C9.3, C34B2.11, srg-24, gcy-33, F32D1.7, R07G3.8, 21ur-13277, cyp-32A1, R107.9, Y37A1A.3, M163.11, shq-1, F13C5.2, F58E2.4, dhfr-1, srh-136, fbxb-107, Y43F8C.23, C34C12.6, F08F1.4, C25F9.14,
H14A12.3, Y75B12B.11, cpi-2, abtm-1, ufd-2, Y102A5C.27, swsn-9, C49C3.9, cuc-1, srbc-5, C17H12.2, snpc-1.4, W09C3.7, aat-7, nhr-113, ssb-1, pals-19, nhx-9, T02B11.4, F58B3.4, srh-80, C08E3.1, C34D4.10, Y26D4A.3, F36D4.4,
F49D11.10, spp-30, F58B4.5, str-177, Y41C4A.8, fbxb-24, elt-6, K08C9.7, nol-10, emg-1, F43C1.5, fbxa-200, K11H12.8, ubc-22, str-78, F23H12.7, T27E7.3, nhr-95, K07G5.5, F32B4.5, fbxa-107, C12D8.21, asp-15, Y73E7A.5, F40C5.1,
klp-6, agxt-1, F20B6.1, wshc-5, F27C8.2, T04A11.1, Y43F8B.28, ndx-9, math-2, sop-3, F26F4.2, nsun-4, Y116F11B.6, egc-2, ZK994.6, cyp-33C7, F23B12.4, fbxb-60, Y37A1A.2, Y75D11A.2, wve-1, acox-1.5, F54H5.5, mdt-4, unc-8,
str-118, ogr-2, ZC8.6, asg-1, set-22, C16C10.9, zip-1, W01A8.2, W02D7.5, mtcl-1, C08H9.16, C18C4.7, srw-61, sec-61.A, F26C11.4, F25B4.8, letm-1, tag-314, srt-34, T02E9.5, F44A2.7, citk-1, sydn-1, T27C5.12, npl-4.1,
srh-56, rog-1, oac-49, srh-194, asic-2, ttr-21, syx-17, spig-4, dzpr-1, psa-3, clec-94, F45F2.9, Y57A10A.4, F07C6.6, tag-250, Y7A5A.8, F22D3.4, Y37E11AL.12, mfap-1, gst-42, Y70C5B.2, ZK632.12, zer-1, gsp-2, nlf-1,
F52A8.1, fubl-4, pgp-11, C17B7.4, ZC404.2, B0546.4, Y45G12C.3, gskl-2, nos-1, F40A3.4, T08G5.3, pgap-1, C14F11.7, F49D11.2, T27F6.1, Y47G7B.2, ttr-36, Y38H6C.25, F16G10.2, C24H12.1, sdz-11, emb-27, camt-1, F47B10.6, C33D9.8,
sru-31, T03F1.6, F42E11.3, vps-22, col-182, ubc-6, pqn-91, mlc-7, rfip-2, mfsd-13.1, cyp-33E2, rlbp-1, F26D11.4, ints-2, gtnt-11, T26C12.2, tlf-1, Y54G2A.12, Y73F8A.1159, Y116A8B.4, polq-1, M151.9, M01E5.4, C06E1.1, ZC239.16,
mes-2, T24H10.5, nas-15, K07H8.5, nuo-5, ztf-25, T07D3.2, nhr-60, F55A11.7, tps-1, D1007.4, xbp-1, grd-2, dct-19, F40C5.2, F53B6.13, C47E12.9, F21F3.4, aly-1, gtnt-27, F46F5.12, F10D11.6, srj-19, R12E2.13, rer-1,
Y105C5B.5, fbxa-196, str-1, bath-10, F41C3.11, wars-1, rpap-3, clec-244, C50D2.2, Y105E8A.32, H28G03.3, nstp-10, dyf-13, R02F2.8, T02G5.4, F14H12.7, glb-1, K12B6.6, srw-62, C47F8.7, Y62H9A.12, T14F9.2, W04E12.9, Y50C1A.2, ZK484.7,
got-1.1, C01G10.18, rfgp-1, sra-30, mrt-2, ZK973.8, F56D1.1, F59F5.5, Y43F11A.1, K08F9.3, srh-133, enu-3.3, irld-63, let-765, Y54E2A.7, amx-3, F47G3.3, clec-63, comt-4, pmlr-1, sma-1, nhr-135, sul-2, nhr-87, znf-236,
Y71G12B.7, vab-7, srd-16, Y40H7A.2, nspg-11, F14F3.4, srw-63, K09C6.10, aagr-1, C06E1.9, tba-4, teg-4, cit-1.2, ZK892.3, ets-8, srxa-13, marc-1, inx-11, H04M03.3, bcf-1, R09E10.10, lrr-1, gtbp-1, W09G12.8, lab-2,
C56C10.7, cfap-36, D1054.5, F13C5.1, C36E8.4, C17E4.11, clec-145, K11H3.5, dom-3, pas-3, sdz-4, T27D12.6, pdzd-8, F58G1.7, F13C5.5, pcp-3, T23G11.10, egl-43, ins-33, F18A11.5, skr-20, tpst-1, col-9, lsd-1, fbxa-28,
F56C3.5, clec-46, cogc-6, Y116A8C.20, trp-4, C18A3.10, olrn-1, C08G9.2, Y69E1A.4, Y82E9BL.3, gtnt-24, F46F3.3, clec-153, ung-1, Y57G11C.18, C26B9.7, C23G10.2, ttr-23, M70.3, Y45G12C.10, atf-4, sor-1, Y73B3A.4, scl-25, F09G2.8,
C07A9.10, htas-1, B0025.5, pbs-4, gtnt-21, Y42G9A.3, pig-1, orai-1, F22B3.5, C02F5.10, Y51H4A.6, odr-1, K07D4.6, fbxa-7, ZK637.4, C07A9.9, ugt-1, sygl-1, str-168, gcy-4, rpoa-12, ZK1010.10, Y43F8B.3, R06A10.3, rme-8,
T22F3.11, ubc-9, nhr-176, C54F6.18, twk-5, F36D3.14, F39E9.7, F17C11.13, C49G7.7, emc-2, srj-22, sre-29, C16A11.5, Y46D2A.1, CC8.1, srxa-14, aat-9, smg-8, C04E6.4, set-21, B0457.2, C43D7.4, srw-57, C56E6.7, chil-16,
Y39G8B.5, nhr-225, str-262, nhr-5, Y46D2A.3, K02E11.4, ZC317.6, nuaf-1, srbc-38, Y106G6H.1, H12D21.6, asp-8, R08A2.5, pfas-1, gpx-5, W01C9.1, allo-1, F40A3.2, npr-22, F17H10.2, srb-19, hrde-2, eakr-2, col-171, Y38F2AL.12,
T23F4.2, T24D5.4, srw-43, wac-1.2, air-2, Y110A2AL.4, nhr-257, lbp-6, C18E3.1, warf-1, dhhc-13, slc-28.1, Y110A7A.21, R04A9.3, trf-2, R08A2.2, Y41G9A.5, pes-1, lips-13, W09C3.3, ubr-5, F11E6.11, W02H3.1, srx-133, ZC196.3,
rbm-26, smf-2, pals-20, srt-38, Y60A3A.19, ceh-84, zipt-2.3, Y55D5A.4, Y73F8A.36, F32D8.12, srh-178, npp-15, F37A4.5, Y6D1A.1, R13A5.15, del-1, acr-23, T07A9.14, srz-85, sssh-1, pals-32, Y56A3A.22, ZK1053.1, F58D5.7, srbc-3,
M02A10.1, sre-48, nssp-67, bli-4, tbc-1, sra-32, grd-5, smex-1, pept-2, zip-10, T24E12.1, str-113, sec-11, tph-1, C05C8.1, T26E3.5, C09G12.17, ddo-3, try-15, F54D1.1, attf-6, C55C3.3, srbc-8, glc-2, F13G3.7,
C34B4.5, fip-2, F45F2.11, T09F5.1, Y38F1A.2, H12D21.3, rpac-40, C50B8.6, F26F2.5, srw-133, cut-6, ZK863.1, K06A1.2, cox-4, F16H6.3, cec-6, F36H9.2, lgc-57, R05A10.4, unc-22, srx-116, F23H11.4, best-10, C53B7.2, anoh-1,
fars-3, sfxn-2, pac-1, ins-32, K11D12.11, T08B6.4, srh-247, dnj-25, F29D10.1, F46B3.15, clec-169, mrps-18C, F35D2.6, cpsf-2, srbc-71, aex-5, gpa-1, metl-1, sri-4, str-82, F54D10.7, tol-1, daf-38, F36A2.12, ran-4,
Y57A10A.24, gcc-1, rnp-5, col-146, srf-3, T20D4.11, F55A3.2, nlp-24, str-14, Y54E10A.11, let-756, best-22, ttr-35, pod-1, mrps-18B, nssp-86, H28G03.2, F26A1.9, C05C9.1, emb-30, Y105C5A.1269, otpl-1, D1054.19, clec-195, rpn-13,
paqr-3, mcm-3, tbcc-1, coa-5, gei-1, C41A3.2, ZC204.6, let-19, rpn-8, bath-39, K03D3.2, fbxb-79, F40G12.7, Y37E11B.5, Y108G3AL.2, lap-1, vps-39, noca-2, fbxa-197, pgl-2, hsp-90, tig-3, C25B8.8, asp-18, rmd-2,
fbxb-116, T05E7.4, Y52D5A.2, C05B5.5, E02H4.6, col-38, F21D5.5, K03B4.1, F58D5.6, T20D4.15, sel-12, C52A11.5, daz-1, glr-3, twk-47, fbxb-88, B0507.8, Y17D7B.2, F10C2.3, F11D5.5, clec-166, nhr-207, tiar-1, M03B6.1, wrt-8,
twk-44, nkcc-1, set-25, srh-241, T07G12.8, srdf-2.2, srw-124, myo-5, C16B8.4, pugs-6, srlf-29, W02H5.2, spch-2, bath-36, ops-1, M03E7.3, tag-325, Y77E11A.16, Y69H2.1, Y47D3B.3, hlh-3, tbx-31, Y46H3C.4, tbc-6, mrpl-37,
skr-15, hach-1, sri-54, srbc-54, tsp-11, kin-30, mca-1, H10D18.5, rig-5, eyg-1, Y49E10.16, C09D4.4, clec-52, R09H3.2, T26G10.3, spp-29, hrg-11.2, Y46G5A.8, T28A11.5, gba-1, K03H6.5, txt-2, srh-76, Y71A12B.11, T26C11.3,
cutl-6, K07E3.9, grh-1, T06E6.15, Y57G11C.46, clec-65, R07B1.11, str-232, C28D4.5, srd-42, catp-1, srx-34, lin-25, sod-2, mter-4, C30F12.3, F35E12.10, fmo-5, degt-1, M04C9.2, F09B12.7, Y48G1C.13, lsy-27, Y5F2A.4, K06A9.2,
tbck-1, F36F2.8, bus-1, pmk-2, clec-4, alh-2, kgb-1, F59B2.8, F54C1.1, ZK105.11, inx-15, col-180, ncx-8, asns-1, gnrr-5, abt-1, F10A3.4, sftd-3, C23H5.11, C18D4.3, Y37H2A.11, pqn-51, F55E10.1, Y6G8.15, clec-18,
T25G12.6, mut-16, cgr-1, tos-1, F27E5.3, mrpl-39, acs-25, tyr-1, Y46D2A.2, R08A2.7, fut-8, E01B7.2, mdt-29, T20G5.9, ess-2, dyc-1, F14B8.6, rsd-6, prdx-3, dsl-1, mecr-1, fbxb-119, K11E8.7, eva-1, nspb-3,
pisy-1, F56D6.12, M03F8.5, C39B5.6, rps-2, F59B2.9, F56C4.4, Y32F6B.1, K09E9.3, suox-1, ssr-2, sre-13, T09E11.12, top-2, R05G6.12, C09F12.3, cpd-2, col-184, ZK816.1, abl-1, Y16B4A.2, Y65B4A.7, ttr-33, spig-9, F12F6.8,
Y50D4A.3, M163.6, F52F12.8, acin-1, pqn-79, aqp-8, nas-23, EEED8.2, ZK470.2, W08D2.11, R160.6, F41E6.15, F29B9.5, srh-286, ucr-2.3, B0563.1, F49C12.11, ZK1240.5, ced-11, gab-1, clc-13, K01B6.3, ptr-22, rpl-6, T22B2.3,
F49D11.11, ceeh-1, unc-64, K11E4.6, C41G7.15, pals-36, clh-3, apc-10, ceh-81, T14G8.4, gnrr-2, F54D12.7, Y39B6A.13, C07E3.9, lin-18, sql-1, T16G12.9, rsr-2, zhit-1, lys-6, unc-7, cids-1, K08H2.7, str-15, Y105E8B.7,
pqn-20, idpa-1, C48B4.7, rbm-3.1, R02C2.7, cgt-3, ztf-3, col-20, pqn-67, plag-15, F16B3.3, C37E2.2, F26G1.10, F10E9.4, W01B11.6, C01G6.2, vars-1, Y54F10BM.6, nhr-41, cbl-1, Y22D7AR.12, cah-1, ola-1, Y67D8C.4, clec-76,
sart-3, clec-212, sups-1, C53C7.3, prdh-1, K04H8.2, K09C4.9, dmsr-10, ttr-11, gly-20, htp-2, ptp-5.2, C30G4.2, C50E3.7, F17B5.1, unc-13, F49H12.7, tre-3, hid-1, str-226, T21G5.1, C55C3.6, vacl-14, aak-2, zmp-1,
T01C3.3, cah-5, srd-43, ZK666.2, F52G2.3, xxxp-1, sdhd-1, strt-10, srv-25, str-23, icd-2, F23H12.5, ZK795.3, clec-202, alkb-7, K08E7.4, gst-22, F44F1.4, slmp-1, srx-23, C29F3.7, R09B5.11, Y41C4A.9, ZC449.1, srh-23,
srw-6, tsp-10, aat-4, kel-20, F40H3.6, klu-2, T28F4.1, JC8.4, T01C3.11, 21ur-15319, Y46G5A.22, Y71F9B.1, rps-28, dhs-22, asns-2, F59A3.2, F31D4.8, skr-6, ttbk-3, smrd-1, ZC477.4, C27C7.7, C02B10.4, W10G11.19, gtnt-48,
Y39C12A.9, scyl-1, CE7X_3.2, Y53G8AM.6, Y57A10C.9, srx-118, ife-3, srlf-31, R13H4.2, T07D3.6, ccm-3, vps-54, F59B1.8, nhr-272, snb-2, fln-1, W09D6.5, W02H5.11, F58E2.2, ubh-1, Y95D11A.3, T04F8.3, rhy-1, dcr-1, grsp-4,
B0222.1, Y38F2AR.6, ztf-11, str-169, C50E10.2, C06B8.3, tbx-41, B0334.13, cox-11, ppk-3, nssp-54, F53B3.6, vps-26, F58F6.6, fitm-2, egg-4, unc-43, lys-2, M199.8, D2021.4, alfa-1, tsfm-1, cdr-4, pax-1, F13A2.9,
T22D1.17, str-85, C47A10.16, K02F6.6, str-20, C50C3.19, W06B4.1, fath-1, twk-7, ldb-1, mics-1, T08B2.4, srj-37, dlat-2, fnci-1, eif-6, F39G3.4, Y56A3A.30, ugt-5, fard-1, cdc-5L, nssp-51, K02E2.7, ncbp-1, Y47D7A.6,
fbxc-1, C34F6.1, nep-4, glb-34, cutl-18, srbc-1, nhr-188, cest-1.2, srw-54, srw-31, F02C12.2, ech-1.1, F21D9.11, sra-12, ceh-62, plx-2, mtm-5, gck-3, F57A10.4, K09C6.8, F54F7.2, C53D6.5, folt-1, math-38, Y48G1C.8,
clec-159, npr-14, Y73F8A.22, T20F5.8, fbxa-199, T28A11.16, gst-3, F31E3.6, secs-1, K04D7.6, Y54G2A.45, T04A8.13, nepr-1, nstp-5, Y61A9LA.10, smz-2, rpl-27A, rsp-3, unc-77, T05C12.11, dnsn-1, B0218.5, nhr-15, F46H5.4, T20H12.1,
dnj-3, arp-6, srw-14, K04F10.1, C08B6.6, hsp-16.11, ZK643.7, F01D5.2, fars-1, ZK909.7, F07G6.8, daf-37, golg-2, fbxa-136, srh-269, F16B4.6, nhr-98, cyp-25A5, hpo-29, K09C8.8, srw-75, F23C8.7, Y42H9AR.2, trpp-4, abts-3,
Y17G9A.4, F10G2.1, bug-1, ZK899.7, Y62H9A.2, tbx-35, Y73B6BL.12, nssp-45, srbc-18, cyb-2.2, Y55F3BR.2, C23H5.15, T06D4.1, pptr-2, col-161, knl-1, str-109, T14B1.1, T28C12.6, fln-2, sru-2, linc-121, grl-22, T07D10.3, Y48G1C.11,
zim-3, prkl-1, F32B6.4, perm-3, srx-62, apy-1, ech-6, Y69A2AR.14, ssp-31, W09C5.12, nhr-88, R102.11, cni-1, irld-40, F58F9.3, W03F8.4, F41C6.7, D2096.10, C47A4.5, C04E6.5, srj-53, ugt-53, W02A2.9, aps-1, F44G4.6,
pgam-5, ZK218.11, Y73E7A.1, slt-1, C16D9.9, pck-2, cyp-25A4, nlp-25, magu-2, nhr-118, spc-1, sdz-37, srx-55, C08F1.11, erp-44.1, oac-56, tmed-10, erl-1, F58A3.3, T20D4.3, ZK688.7, M03E7.2, F59B10.5, oma-1, Y105C5B.8,
ltah-1.1, T13F3.4, F10D11.4, F35C11.5, str-114, cas-2, F13B12.3, gss-1, noah-2, inx-14, srx-13, nhr-123, Y26G10.1, Y39B6A.1, sri-17, srj-32, C49C3.7, nep-1, K09H11.15, C14E2.5, R09E10.13, mrpl-9, chil-12, C44C10.10, H20J04.7,
hot-2, W06G6.12, ned-8, lgc-50, srt-59, sri-42, C53B7.3, Y41D4A.6, prpf-4, paqr-1, C27H2.2, C53A5.16, srt-37, eif-2Bbeta, srbc-21, acl-8, K10D11.7, srt-54, ins-28, Y47D7A.11, snf-12, valv-1, C06B3.1, nmur-1, prx-11,
ace-2, T10B11.4, C18D11.6, spp-31, Y39B6A.42, clec-136, ttr-26, D1086.11, F10G8.2, Y105E8A.11, F40F12.3, mcm-2, spt-5, acr-24, fbxb-56, fmo-4, abhd-5.1, srh-287, Y55F3C.13, T26G10.4, F44G4.1, ssp-35, cdka-1, srh-21, Y7A5A.13,
gcy-12, lron-6, F14H8.8, spds-1, tre-4, Y110A2AR.1, mnp-1, fubl-3, ZK1086.3, gkow-1, K03B8.8, F31F7.1, srh-304, Y51H7C.8, vha-4, F53B2.5, lact-7, ZC155.4, rop-1, W08F4.10, F13D12.3, mppb-1, Y55F3AM.5, F08G12.11, unc-59,
K09H9.5, Y71H2AM.12, ZC196.8, R02D5.6, H12D21.11, ttll-5, col-86, F59C6.16, F32H2.6, fbxa-108, cyp-37B1, Y106G6H.13, sym-4, Y54G2A.15, npr-15, sec-24.2, ndub-7, srg-64, srr-3, asd-1, sumv-2, D2023.3, T09B4.8, nlp-68, col-120,
grl-25, mcrs-1, ZK353.9, clec-78, srh-109, sdz-5, nhr-89, nhr-64, smcl-1, F44E2.4, str-173, lmtr-5, neto-1, ampd-1, Y49E10.4, C17B7.12, F47B3.5, ceh-83, lron-4, glt-1, F44E2.8, M151.2, ndx-2, vap-2, C16A11.3,
K12D12.4, Y51F10.3, F10C1.9, fhod-1, daf-42, rcq-5, ger-1, F54D12.11, cnp-2, fbxc-53, magu-4, lars-1, hrpr-1, akt-2, acs-5, F17C8.9, Y11D7A.8, cox-18, ckr-2, T02E1.6, C05D10.4, K02E11.3, acdh-11, C15F1.1, T05E12.8,
acds-10, fox-1, srx-20, K01H12.4, B0511.2, hrg-11.3, F08D12.2, K11D12.13, cnc-5, str-221, metl-6, F57B1.1, ZC250.5, Y40H7A.11, B0205.4, ufm-1, Y58A7A.5, srsx-22, K07C5.13, npr-11, C05D9.9, F20C5.7, gst-39, srpa-68, clec-6,
T05C3.6, elt-2, com-1, F52B11.5, ttll-11, W06D4.3, anmt-2, pho-12, T07F12.2, srv-13, Y97E10AR.8, K02D3.1, F59B1.2, B0261.9, phf-33, nhr-144, srbc-37, Y37H2C.1, T20B12.5, ech-9, srz-97, Y57E12B.1, C04B4.6, acs-14, scrm-6,
ptr-14, Y20C6A.1, gpa-11
